Organism: Mus musculus
Source: Gene Ontology annotations
Aspect: biological process
Evidence codes: IEA electronic annotation; IMP mutant phenotype

Genes annotated directly (23):
- Atg16l1 (autophagy related 16 like 1): acts upstream of or within, IMP PMID:29078390
- Cdk5 (cyclin dependent kinase 5): acts upstream of or within, IMP PMID:18032654
- Coro1c (coronin, actin binding protein 1C): acts upstream of or within, IMP PMID:29078390
- Dmxl2 (Dmx-like 2): acts upstream of or within, IMP PMID:29078390
- Ephb2 (Eph receptor B2): involved in, IMP PMID:8947026
- Ephb3 (Eph receptor B3): involved in, IMP PMID:8947026
- Filip1 (filamin A interacting protein 1): acts upstream of or within, IMP PMID:26655467
- Herc1 (HECT and RLD domain containing E3 ubiquitin protein ligase family member 1): acts upstream of or within, IMP PMID:29078390
- Kcna2 (potassium voltage-gated channel, shaker-related subfamily, member 2): involved in, IEA
- Kcnc1 (potassium voltage gated channel, Shaw-related subfamily, member 1): involved in, IEA
- Kif21b (kinesin family member 21B): acts upstream of or within, IMP PMID:29078390
- Lpar1 (lysophosphatidic acid receptor 1): involved in, IEA
- Nsun5 (NOL1/NOP2/Sun domain family, member 5): involved in, IMP PMID:31174389
- Ptprs (protein tyrosine phosphatase receptor type S): acts upstream of or within, IMP (results in development of corpus callosum) PMID:15842738
- Rpgrip1l (Rpgrip1-like): acts upstream of or within, IMP PMID:17558409
- Rtn4r (reticulon 4 receptor): involved in, IMP PMID:27339102; IEA
- Rtn4rl1 (reticulon 4 receptor-like 1): involved in, IMP PMID:27339102; IEA
- Rtn4rl2 (reticulon 4 receptor-like 2): involved in, IMP PMID:27339102; IEA
- Ryk (receptor-like tyrosine kinase): involved in, IMP PMID:16723543
- Ulk4 (unc-51-like kinase 4): acts upstream of or within, IMP PMID:24284070
- Wdr37 (WD repeat domain 37): acts upstream of or within, IMP PMID:29078390
- Wdr47 (WD repeat domain 47): acts upstream of or within, IMP PMID:29078390
- Wdr89 (WD repeat domain 89): acts upstream of or within, IMP PMID:29078390

Further genes annotated to more specific terms (8):
- Bhlhe22 (basic helix-loop-helix family, member e22)
- Grcc10 (gene rich cluster, C10 gene)
- Nin (ninein)
- Pafah1b1 (platelet-activating factor acetylhydrolase, isoform 1b, subunit 1)
- Prdm8 (PR domain containing 8)
- Szt2 (SZT2 subunit of KICSTOR complex)
- Tsku (tsukushi, small leucine rich proteoglycan)
- Zeb2 (zinc finger E-box binding homeobox 2)

GO term: corpus callosum development
The process whose specific outcome is the progression of the corpus callosum over time, from its formation to the mature structure. The corpus callosum is a thick bundle of nerve fibers comprising a commissural plate connecting the two cerebral hemispheres. It consists of contralateral axon projections that provide communication between the right and left cerebral hemispheres.
Identifier: GO:0022038
Parent terms: is a animal gross anatomical part developmental process; part of telencephalon development
Child terms with annotated genes: corpus callosum morphogenesis (8)
